Organism: Homo sapiens
Source: ChEA3 tissue library, ovary
Content: genes co-expressed with the factor in samples of this tissue

Co-expressed genes (300):
SDAD1P2, RP6-204F4.2, FCF1P9, RP11-393K19.1, RP4-725G10.3, RP5-1024G6.9, MRPL20P1, RP11-466J24.1, CTD-2230M5.3, RPL23AP51, MTND2P6, TYRL, RP11-471G13.2, GSTM5P1, RP5-947P14.2, SLC22A6, KRT18P43, RPS3AP43, MTND1P36, RP11-3L10.3, RP11-577N1.2, CARTPT, GOLGA6L3P, RP11-342F21.1, PADI6,
KRT18P4, NDUFB9P1, PRB3, RP11-844G16.1, RP11-467L19.8, RP11-546M4.1, IPO7P2, AC017078.1, FAM30B, RP11-109N23.1, AC073465.1, RP11-347J14.4, GSTM2, TRAV23DV6, KRT8P13, USP12PX, ARL2BPP2, ACTL9, KCNMB3P1, TBC1D3P3, FAM8A2P, ST13P19, CASS4, OR52Z1, NSG2,
UBQLN3, RP11-19G24.1, RP11-289I10.2, RPSAP16, CICP5, OR8B2, RP11-311P8.2, RP11-95J11.1, ZPR1P1, AC008155.2, RP11-16F15.4, RP11-84A14.6, AC016716.1, AMHR2, RP11-81M19.1, POPDC3, TLE1P1, RP11-177B4.1, HMGB3P10, FAM86KP, RIMKLBP1, RP11-641C17.4, RP11-742D12.1, ASB16, PALB2,
DGAT2L7P, IL5, UNC79, AC004987.10, TRAV13-1, HMGB1P7, RPSAP74, VSTM5, RP11-204M4.1, L3MBTL3, MTND4P15, OR10AD1, RPF2P1, RP11-477J21.2, CTC-563A5.4, RP11-44N12.4, HTR3E, DUSP16, ACTN3, ELMO2P1, BNIP3P36, GMFBP1, OR4C50P, TNFRSF13B, RP11-767N6.2,
LMOD2, TPT1P8, HMGN1P30, EIF1P3, IGKV2-10, AC083873.4, NPIPA7, OR5T1, MYL2, WDR37, RP11-62C3.10, TTN, RP11-320N7.1, ODAD1, RP11-805L22.2, CARM1, RCC2P6, PGK1P2, CA3, TACR2, AE000658.25, PA2G4P3, TRIM50, H2BW2, NDUFAB1P1,
KRT24, CSRP3, NEK5, NCR1, RP11-574E24.3, TESC, KRT18P63, ZNF792, ACVR1C, MYBPC1, C22orf31, SMTNL1, HNRNPA1P27, PTPRVP, KCTD9P5, SEPTIN4, MYH7, RP11-278J20.2, OR5M6P, LHX6, TPD52L3, H2AZP3, CNTNAP3P5, ZNF603P, SPC25,
NPM1P29, AC005176.2, RP11-12N13.1, CICP23, KRT42P, MTMR11, TAMALIN, GPIHBP1, RP5-1021I20.4, RP11-211G3.2, CACNA1S, SIRPG, SHC1P2, MYL11, SEC24A, VEZF1P1, GORASP1, AC092835.2, MYLK2, AC073091.2, MYOM2, METTL27, MRPS36P1, INGX, RP11-432I13.6,
MTMR8, TPSAB1, HOMEZ, CKM, OR7E85P, GUSBP6, AC062016.3, ZFR2, AC018641.7, MLX, CTD-2528L19.3, IGKV1-8, PIP5K1P1, CAMK2A, PRADC1P1, AK3P2, SLC28A2, NINL, DNAI7, GNRHR2P1, TNNT3, TET1P1, LGALS14, RP11-364B6.2, NEB,
MARCHF10, RP11-1070B7.2, IZUMO2, AC084219.2, RP11-305E17.4, ZNF429, AC005077.8, ADAMTSL5, KRT18P58, ANKRD54, CHURC1-FNTB, THUMPD2, RP11-403D15.1, TCP10L3, RP11-1305N21.3, UNC45B, CTBP2, ZNF585B, RP11-453N18.1, YES1P1, ST13P18, BPIFB4, RSRC1, RP5-1049N15.2, DGKG,
PCDHB16, IGLON5, SPECC1L, OR10H3, ZNF570, PIWIL3, RP11-210N13.1, ATPAF1, RP11-128A6.3, MYH2, TNNC1, RP11-887P2.3, GAPDHP16, SLC10A7, RP11-384B12.3, RBM24, MAP3K7CL, RP11-347C18.1, CENPIP1, BTBD16, CENPP, AMD1P1, AGGF1P2, AC140076.1, RP11-456P18.2,
VWA5B2, MARCHF5, TMF1, FNTAP2, DNAH10OS, LDHC, VN1R88P, RP11-299L17.1, PTPRA, RAB37, TNFAIP8, MTATP6P15, GALNT9, APOBEC2, NUP88, DCAF8L1, AC092881.1, BLK, NUDCD3, RPS20P22, ASB5, SOBP, XIRP1, RBM4B, VPS39,
FKBP9P1, ATP2A1, TPH1, ACTN2, C20orf96, ELMOD1, SPDYE2B, MYL3, CNNM2, NIFKP4, BRPF3, GATM, ZNF385C, VSX2, WDR17, MT1B, RP11-353N4.5, OC90, RP13-492C18.2, THUMPD3P1, TMCO6, RP11-744K17.8, ZNF606, RP13-977J11.5, BTF3P12

Transcription factor: RAX (retina and anterior neural fold homeobox)
